Organism: Mus musculus
Source: miEAA, GO Annotations indirect mature

microRNAs (3):
- mmu-miR-34b-5p
- mmu-miR-223-3p
- mmu-miR-362-5p

microRNA set: cytoskeletal motor inhibitor activity (GO:0140661)
